mannosyl-glycoprotein endo-beta-N-acetylglucosaminidase activity
Arabidopsis thaliana, Gene Ontology annotations

Catalysis of the endohydrolysis of the N,N'-diacetylchitobiosyl unit in high-mannose glycopeptides and glycoproteins containing the -[Man(GlcNAc)2]Asn-structure. One N-acetyl-D-glucosamine residue remains attached to the protein; the rest of the oligosaccharide is released intact.

Identifier: GO:0033925
Parent terms: is a hydrolase activity, hydrolyzing O-glycosyl compounds
Aspect: molecular function
Evidence codes: IBA biological aspect of ancestor; IDA direct assay; IEA electronic annotation; IGI genetic interaction

Genes annotated directly (3):
- ENGase85A (Glycosyl hydrolase family 85): enables, IGI with ENGase85B PMID:21597164; IDA PMID:21796445; IEA; IBA
- ENGase85B (Glycosyl hydrolase family 85): enables, IGI with ENGase85A PMID:21597164; IDA PMID:21796445; IEA; IBA
- AT3G61010 (Ferritin/ribonucleotide reductase-like family protein): enables, IEA
